angioid streaks of the retina
Homo sapiens, Harmonizome dataset HPO Gene-Disease Associations

Link: http://compbio.charite.de/hpoweb/showterm?id=HP:0001102
Set type: phenotype
Association: gene-phenotype associations by mapping disease genes to disease phenotypes
Measurement: association by data aggregation

Genes (7):
- ABCC6 (ATP binding cassette subfamily C member 6)
- FGF23 (fibroblast growth factor 23)
- GALNT3 (polypeptide N-acetylgalactosaminyltransferase 3)
- GGCX (gamma-glutamyl carboxylase)
- KL (klotho)
- PTEN (phosphatase and tensin homolog)
- TNFRSF11B (TNF receptor superfamily member 11b)
